Organism: Homo sapiens
Source: DSigDB
Evidence: PubChem bioassay activity

Targets (4):
- KAT2A (lysine acetyltransferase 2A): Potency 28.1838 uM
- USP1 (ubiquitin specific peptidase 1): Potency 50.1187 uM
- POLK (DNA polymerase kappa): Potency 28.1838 uM
- VDR (vitamin D receptor): Potency 35.4813 uM

Compound: Sulfobromophthalein
